Set: mitotic cell cycle phase transition (GO:0044772)
Species: Caenorhabditis elegans
Database: WormEnrichr library GO Biological Process AutoRIF
Set type: genes linked to the term through PubMed papers that mention both

Genes (10):
cdk-11.1, lig-4, gld-1, wee-1.3, emb-27, cyb-3, cki-1, lin-23, cul-2, mat-1
